# E2f1 (E2F transcription factor 1)

Organism: Mus musculus
Source: TransmiR v3, ChIP-seq

Level 1: binding at a predicted promoter (28):
mmu-mir-101c, mmu-mir-1192, mmu-mir-12201, mmu-mir-135b, mmu-mir-17, mmu-mir-18a, mmu-mir-1956, mmu-mir-1970b, mmu-mir-19a, mmu-mir-19b-1, mmu-mir-20a, mmu-mir-342, mmu-mir-3569, mmu-mir-5098, mmu-mir-5615-1, mmu-mir-6345, mmu-mir-664, mmu-mir-6896, mmu-mir-6902, mmu-mir-706, mmu-mir-7227, mmu-mir-7235, mmu-mir-7578, mmu-mir-7655, mmu-mir-7a-1,
mmu-mir-8091, mmu-mir-8109, mmu-mir-92a-1

Level 2: binding at a promoter supported by high-throughput data (73):
- mmu-mir-103-2
- mmu-mir-181c
- mmu-mir-5128
- mmu-mir-6920
- mmu-mir-7054
- mmu-mir-1947
- mmu-mir-1955
- mmu-mir-7008
- mmu-mir-140
- mmu-mir-7659
- mmu-mir-3062
- mmu-mir-6927
- mmu-mir-7077
- mmu-mir-101a
- mmu-mir-1893
- mmu-mir-151
- mmu-mir-7042
- mmu-mir-7089
- mmu-mir-6975
- mmu-mir-103-1
- mmu-mir-6997
- mmu-mir-24-2
- mmu-mir-7651
- mmu-mir-15b
- mmu-mir-181d
- mmu-mir-7237
- mmu-mir-7119
- mmu-let-7a-1
- mmu-mir-7029
- mmu-mir-7674
- mmu-mir-7006
- mmu-mir-7679
- mmu-mir-9769
- mmu-mir-3618
- mmu-mir-25
- mmu-mir-7078
- mmu-mir-1967
- mmu-mir-7226
- mmu-mir-16-2
- mmu-mir-30d
- mmu-mir-3061
- mmu-mir-6911
- mmu-mir-6935
- mmu-mir-6898
- mmu-mir-7061
- mmu-mir-7003
- mmu-mir-7654
- mmu-mir-6930
- mmu-mir-7652
- mmu-mir-687
- mmu-mir-1306
- mmu-mir-5622
- mmu-mir-8108
- mmu-mir-7033
- mmu-mir-27a
- mmu-let-7i
- mmu-mir-1936
- mmu-mir-5125
- mmu-let-7f-1
- mmu-let-7d
- mmu-mir-5134
- mmu-mir-93
- mmu-mir-7090
- mmu-mir-1951
- mmu-mir-7053
- mmu-mir-106b
- mmu-mir-6965
- mmu-mir-7661
- mmu-mir-7084
- mmu-mir-6943
- mmu-mir-8094
- mmu-mir-23a
- mmu-mir-3058
